# inositol-3-phosphate synthase activity

Organism: Macaca mulatta
Source: Gene Ontology annotations
Aspect: molecular function
Evidence codes: IBA biological aspect of ancestor; IEA electronic annotation

Catalysis of the reaction: D-glucose 6-phosphate = 1D-myo-inositol 3-phosphate. This reaction requires NAD, which dehydrogenates the CHOH group to CO at C-5 of the glucose 6-phosphate, making C-6 into an active methylene, able to condense with the aldehyde at C-1. Finally, the enzyme-bound NADH reconverts C-5 into the CHOH form.

Genes annotated directly (1):
- ISYNA1 (inositol-3-phosphate synthase 1): enables, IEA; IBA

Identifier: GO:0004512
Parent terms: is a intramolecular lyase activity
